Organism: Homo sapiens
Source: DisGeNET, all sources
Class: Pathologic Function

Score 0.3 or more (42):
AHSG, ALPL, BGLAP, C6, CASP3, COL1A1, DMD, EPO, FCGR1A, GALNT3, IL1B, IL18, ITGB1, ITGB2, JAK2, LCN2, LSP1, MMP2, MMP9, NOTCH1, PDGFB, PDGFRB, POMC, PTPN6, CCL2,
SLC20A2, SNAI2, SPN, SPP1, TGFB1, TIMP1, TIMP2, TP53, FGF23, XPR1, SLC22A6, KL, LY86, RIPK3, PYCARD, CTC1, COL18A1

Disease: Microcalcification
UMLS: C0521174
